microRNA set: SEPN1
Species: Homo sapiens
Database: miEAA, NPInter mature

microRNAs (13):
hsa-miR-1207-3p, hsa-miR-149-3p, hsa-miR-2110, hsa-miR-218-1-3p, hsa-miR-29b-1-5p, hsa-miR-3184-5p, hsa-miR-331-3p, hsa-miR-423-3p, hsa-miR-4297, hsa-miR-488-3p, hsa-miR-761, hsa-miR-769-3p, hsa-miR-940
